# Saethre-Chotzen syndrome

Organism: Homo sapiens
Source: Orphanet rare diseases and associated genes

A syndrome characterized by unilateral or bilateral coronal synostosis, facial asymmetry, ptosis, strabismus and small ears with prominent superior and/or inferior crus, among other less common manifestations.

Associated genes (3):
- FGFR2 (fibroblast growth factor receptor 2): candidate gene tested, (not yet assessed) PMID:9585583 PMID:10425034
- FGFR3 (fibroblast growth factor receptor 3): candidate gene tested, (not yet assessed)
- TWIST1 (twist family bHLH transcription factor 1): disease-causing germline mutation(s) (loss of function), PMID:9585583

Identifier: ORPHA:794
Parent terms: is a Syndromic craniosynostosis; is a Rare disorder with ptosis; is a Rare syndromic intellectual disability without multiple congenital anomalies/dysmorphic syndrome; is a Craniostenosis with strabismus; is a Polymalformative genetic syndrome with increased risk of developing cancer
